Compound: GNF-Pf-826
Species: Homo sapiens
Database: DSigDB
Evidence: PubChem bioassay activity

Targets (1):
- UCHL5 (ubiquitin C-terminal hydrolase L5)
